Disease: oculocutaneous albinism type IB
Species: Homo sapiens
Database: Alliance of Genome Resources disease annotations
Description: An oculocutaneous albinism that has material basis in an autosomal recessive hypomorphic mutation of TYR on chromosome 11q14.3 with retention of some residual protein activity.
Identifier: DOID:0070095
Synonyms: albinism, yellow mutant type; OCA1B; oculocutaneous albinism type 1B; yellow albinism
Parent terms: is a digenic disease; is a Oculocutaneous Albinism Type I, Temperature-Sensitive
Evidence codes: IAGP association of genotype and phenotype

Associated genes (1):
- TYR (tyrosinase): implicated, IAGP
